Organism: Rattus norvegicus
Source: Rat Genome Database disease ontology annotations
Evidence codes: ISO sequence orthology; ISS sequence or structural similarity

Genes annotated directly (1):
- Ush1c (USH1 protein network component harmonin): ISO from OMIM; ISO from ClinVar PMID:10973247; ISO PMID:10973247; 2 more

Disease: Usher syndrome type 1C
An Usher syndrome type 1 that has material basis in homozygous or compound heterozygous mutation in the USH1C gene on chromosome 11p15.
Identifier: DOID:0110830
Synonyms: USH1C; Usher syndrome, Acadian variety; Usher syndrome type I Acadian variety; Usher syndrome type IC
Parent terms: is a Usher syndrome type 1
